Organism: Schizosaccharomyces pombe
Source: PomBase single-locus phenotype annotations

Genes whose perturbation gives this phenotype (1):
- atm1 (ABC family Fe transporter Atm1): atm1delta (deletion, cell growth assay) PMID:16849797

Phenotype: sensitive to nalidixic acid
A phenotype observed in the vegetative growth phase of the life cycle in which cells show increased sensitivity to nalidixic acid. Cells stop growing (and may die) at a concentration of nalidixic acid that allows wild type cells to grow.
Identifier: FYPO:0004913
Synonyms: hypersensitive to nalidixic acid; sensitive to nalidixic acid during vegetative growth
Parent terms: is a increased sensitivity to chemical during vegetative growth
